Organism: Mus musculus
Source: miEAA, GO Annotations indirect mature

microRNAs (4):
- mmu-miR-17-5p
- mmu-miR-24-3p
- mmu-miR-26a-5p
- mmu-miR-362-5p

microRNA set: protein retention in ER lumen (GO:0006621)
